ZNF454 (zinc finger protein 454)
Homo sapiens, ChEA3, Enrichr query co-occurrence library

Content: the 300 genes that most often appear with the factor in gene lists submitted for enrichment analysis

Co-occurring genes (299):
EGR1, CADPS2, PCDHB16, LPAR1, ZNF135, CXCL10, LHFPL3, ZNF354C, ZNF667, DPP6, PXDN, GALNTL6, PCDHGA5, FAT4, PTP4A3, SLC6A2, ZNF578, CELF2, CLSTN2, PIEZO2, RUNX1T1, GPR158, SOX11, ZNF492, CNTN4,
ESRRG, FGF12, COLEC11, PCDH7, FLRT2, GFRA1, CACNA1A, CDH19, PCDH17, CPAMD8, DDR2, ZNF208, PDGFRA, EFEMP1, TSPYL5, ONECUT2, CACNA1B, PTPRT, FGFR1, NOVA1, BHMT2, SFRP1, DPYSL2, NRXN1, CSMD1,
AURKB, SLIT1, EDNRB, CNTN1, PCDHB5, TSHZ3, CLDN11, CTNNA2, GABRB3, UNC5D, DLEC1, LGALSL, DCLK1, SLIT2, ZIC1, ARHGAP42, PTPRN2, BDNF, TMEM132D, SALL1, GRIK5, RYR2, ROBO2, IGFBP5, NPTX2,
CYP1B1, SEMA5A, SORCS2, TMEM132C, SHANK2, ZNF300, ZNF568, ZNF879, PCDHB15, PRKG1, KIF26B, OLFM1, KCNB1, CPXM2, NRN1, CPA4, PRDM16, CXXC1, CXCL12, NCAM2, SMIM29, ST6GAL2, MRTFA, NBEA, FBF1,
FZD9, GRM7, ZSCAN18, HOOK3, EBF1, DLK1, EBF3, RGMA, RIC3, DLGAP2, ABTB3, GAS7, GRM6, NPAS3, KCNMA1, SORCS3, ZSCAN1, ZNF154, FMN2, ZFHX4, KLF4, DDX11, STOX2, OSER1, CACNA2D3,
LAMA1, CNTNAP5, ZNF528, ZNF677, CACNA1E, SOCS2, SPOCK1, TCF7L2, ERBB4, CACNB2, AJAP1, CYP26B1, SOX5, ZIK1, AP3B2, HYDIN, NRG1, NEFH, CADPS, REC8, FAM135B, SMOC2, ZNF521, CDH4, COL5A1,
GRIA2, CREB5, CDH11, LRFN5, IRX1, CRTAC1, ADAMTSL3, F3, NR4A2, CACNA1C, EPHB1, COL6A1, VIPR2, HCN1, DOK6, BRINP1, PTPRD, ELAVL4, LGALS12, CHGA, IRX2, ZNF423, LRIG1, PLPPR3, MYO3A,
PAX6, TINAGL1, TCERG1L, NTM, TRPM2, ADGRV1, ZNF626, ZNF793, ZNF610, NCOA3, CHD6, NNAT, ADRA1D, EFNA2, EPHA4, CADM3, PAK6, CDH8, SLC35F3, SYNE1, RBFOX1, DCC, PAEP, PHACTR3, SERPINB8,
LRRC4C, MEIS2, GRIK3, KCNA1, LUZP2, SPON1, ZDHHC15, AKAP12, SNTG2, FOS, MEF2C, INA, PLXDC2, TSPAN2, ANK2, DAB1, CRMP1, TENM4, GRIN2A, ADAMTS5, CDH2, ZNF502, PDPK1, NR4A3, MN1,
PDE1C, NAV2, GPM6B, SEZ6, EPAS1, ETV1, EBF2, CELSR1, SORCS1, ZNF737, NELL2, NFIB, NALF1, NFIX, SGCG, SYN3, ZFP2, NRXN3, ID4, IFIT3, METAP2, NMNAT2, PROX1, GALNT13, NEGR1,
SVEP1, CNTNAP2, SYT9, FADS1, KLHL29, PCDHGB4, PLXNA4, DPP10, ATF3, PRKCSH, PCDH10, NTRK3, PEG3, ITGA11, SLITRK2, VSTM2A, FOXG1, ZFPM2, ZNF665, EBF4, NTNG2, TOX3, PCSK1, ISL1, ZNF781,
BMP2, UNC80, VSIG2, RERG, TMTC1, NELL1, DUSP4, COL14A1, MKX, PCDHA12, MAMDC2, COL6A3, ZNF471, ZNF835, ZNF334, KCNT2, ZDBF2, CSRNP3, SYNDIG1, SDK1, RELN, CHRDL1, PALM, DIO3
